mucopolysaccharidosis type VII
Xenopus tropicalis, Alliance of Genome Resources disease annotations

A mucopolysaccharidosis characterized by a deficiency of the lysosomal enzyme beta-glucuronidase resulting in the inability to degrade glucuronic acid-containing glycosaminoglycans.

Identifier: DOID:12803
Synonyms: beta-glucuronidase deficiency; deficiency of beta-glucuronidase; GUSB Deficiency; GUSB-RELATED DISORDER; MPS7; MPS VII
Parent terms: is a mucopolysaccharidosis
Evidence codes: IEA electronic annotation

Associated genes (1):
- gusb (glucuronidase beta): implicated via orthology, IEA based on GUSB (Hsa), Gusb (Mmu), βGlu (Dme)
